# cyclic nucleotide biosynthetic process

Organism: Candidozyma auris
Source: Gene Ontology annotations
Aspect: biological process
Evidence codes: IEA electronic annotation

The chemical reactions and pathways resulting in the formation of a cyclic nucleotide, a nucleotide in which the phosphate group is in diester linkage to two positions on the sugar residue.

Genes annotated directly (2):
- CYR1 (adenylate cyclase): acts upstream of or within, IEA
- CJI97_004912: acts upstream of or within, IEA

Identifier: GO:0009190
Synonyms: cyclic nucleotide anabolism; cyclic nucleotide biosynthesis; cyclic nucleotide formation; cyclic nucleotide synthesis
Parent terms: is a nucleotide biosynthetic process; is a cyclic nucleotide metabolic process
